abnormal urination pattern
Mus musculus, Mouse Genome Informatics, Mammalian Phenotype annotations of single-gene genotypes

increased or decreased frequency of urination episodes, or extended periods of anuria

Identifier: MP:0001761
Parent terms: is a abnormal urination
Child terms with annotated genes: increased urination frequency (5); decreased urination frequency (1)

Genes whose perturbation gives this phenotype (2):
- Htr3a (5-hydroxytryptamine (serotonin) receptor 3A): Htr3a<tm1Ckn>/Htr3a<+> PMID:15201326
- Hpse2 (heparanase 2): Hpse2<Gt(OST411605)Lex>/Hpse2<Gt(OST411605)Lex> PMID:25510506

Further genes annotated to more specific terms (5):
Coro1c Kcnma1 p23-ST1 Upk3a Zscan10
